regulation of amyloid precursor protein biosynthetic process
Danio rerio, Gene Ontology annotations

Any process that modulates the frequency, rate or extent of the chemical reactions and pathways resulting in the formation of amyloid precursor protein (APP), the precursor of amyloid-beta.

Identifier: GO:0042984
Synonyms: regulation of amyloid precursor protein anabolism; regulation of amyloid precursor protein biosynthesis; regulation of amyloid precursor protein formation; regulation of amyloid precursor protein synthesis; regulation of APP biosynthesis; regulation of APP biosynthetic process
Parent terms: is a regulation of glycoprotein biosynthetic process
Regulates: regulates amyloid precursor protein biosynthetic process
Aspect: biological process
Evidence codes: IBA biological aspect of ancestor

Genes annotated directly (2):
- necab2 (N-terminal EF-hand calcium binding protein 2): involved in, IBA
- necab3 (N-terminal EF-hand calcium binding protein 3): involved in, IBA
